FPGT
Homo sapiens, miEAA, miRTarBase mature

microRNAs (5):
- hsa-miR-302b-5p
- hsa-miR-4635
- hsa-miR-302d-5p
- hsa-miR-186-5p
- hsa-miR-335-5p
